NOL9
Homo sapiens, Enrichr library BioPlex 2017

Set type: proteins that physically interact with the named protein or belong to its complex
Resource: http://bioplex.hms.harvard.edu/

Genes (16):
- C1QBP (complement C1q binding protein)
- DCAF1 (DDB1 and CUL4 associated factor 1)
- IPO5 (importin 5)
- JPH1 (junctophilin 1)
- KCTD9 (potassium channel tetramerization domain containing 9)
- KIAA0232 (KIAA0232)
- LTV1 (LTV1 ribosome biogenesis factor)
- MRS2 (magnesium transporter MRS2)
- PELP1 (proline, glutamate and leucine rich protein 1)
- PHF10 (PHD finger protein 10)
- RANBP6 (RAN binding protein 6)
- SENP3 (SUMO specific peptidase 3)
- SHCBP1 (SHC binding and spindle associated 1)
- TEX10 (testis expressed 10)
- WDR18 (WD repeat domain 18)
- ZNF638 (zinc finger protein 638)
